# HOXA1 (homeobox A1)

Organism: Homo sapiens
Source: ChEA3, GTEx co-expression library
Content: the 300 genes whose expression follows the factor's most closely across GTEx samples

Co-expressed genes (300):
MEAK7, CRYBG1, SLC25A43, AMMECR1, VPS4B, SPTLC1, ARF6, GNAI3, TUBA1C, XXYLT1, SMAGP, TMOD3, PYM1, ANXA2, VANGL1, EIF6, DUSP11, PLIN3, ZDHHC5, S100A16, SH3GL1, PGM2, FRMD6, TXN, SLC61A1,
TMEM40, SLC7A1, PIGN, PTK6, CCDC137, TXNDC17, NMU, TMTC3, BCL10, GID8, S100A14, CPNE3, SERTAD2, CAPN1, CDCP1, ZNF185, CRYBG2, RARG, MAB21L4, CDCA4, CKAP4, HMGA1, TTC22, LY6D, RAET1E,
C6orf132, TWF1, TPRXL, ZDHHC13, CD109, WNT5A, VPS25, PPP4R1, PPL, LAD1, EDAR, PAX9, TTLL12, OXSR1, AGAP2-AS1, RAB25, GAR1, MYOF, NIBAN2, TRAF7, CSNK1A1, GRHL3, TMEM79, APEX2, CYSRT1,
TRIM16, GALNT1, LINC02178, EPHA1, RAP2B, RCOR1, EVPL, RAET1G, ACBD3, RCC2, CSTF2, VSIG10L, SOWAHC, SLC71A2, CMKLR2, MALL, SACK1H, HES2, USH1G, OTOP3, S100A10, DSG1-AS1, MTA2, ZNF430, GNA15,
IL1RN, LINC00958, SAMD9, LRRC8E, C19orf33, DGKA, EVPLL, KCTD5, CRABP2, RAB38, CLCA2, NCCRP1, ZNF426, CSTA, PKP3, TAF1B, GIPC1, SCEL, NCK1, TM9SF4, CAPZA1, CLINT1, UMPS, RAET1L, RARS1,
RAB10, NIP7, IFNE, STK24, ENDOU, ESPL1, PLEKHN1, CDKN2B, AQR, LYPD3, HS3ST3A1, RHOV, EPS8L1, GPR87, A2ML1, LINC01117, DSG3, TMEM154, SULT2B1, CNFN, SLC35F2, SFN, TMEM184A, PSMD5, RNF222,
RAB35, BCL2L2-PABPN1, TICRR, CDK7, TGM3, AQP3, RIPK4, ZNF561, SLC1A5, TICAM1, GRHL1, EPHA2, TACSTD2, LINC00960, ERO1A, SF3B3, IQANK1, C15orf62, TPRG1, RHBDL2, NFE2L2, IPPK, PTBP3, TGM1, SKP2,
ADH7, AJUBA, REEP4, ANXA1, KRT78, GNG12, ARPC2, SERPINB2, LPAR5, SLURP1, GRN, PROM2, SOX15, GLTP, KLF5, COX10-DT, UGT1A7, YTHDF2, PUSL1, RNF223, GJB5, GBP6, DCTN5, EMP1, ZNF823,
IL18, NLRX1, STXBP5, ACTR3, ZBTB7C, DTX2, TMPRSS4, SUMF1, ASCC3, ALDH3B2, TMPRSS11F, ACAP2, PSME3, GSTP1, EIF5A, KLK10, GOLPH3L, SERPINB8, CALML3, TP53, CSTB, ULBP2, ARFIP1, PRSS27, IL36R,
PALB2, BARX2, TSPO, RNPEP, KRT4, NIPAL1, DSC2, NRAS, FABP5, ACOX3, ATP11B, GSDMC, LEO1, KLK13, PADI1, SACK1A, CLIC3, CBR3, KLK8, MUC21, CAPNS2, INKA1, HOXB1, MED8, SREK1IP1,
EEA1, FRRS1, FCF1, PRDM1, CAPN14, PROKR1, KRT13, PKN2, TMPRSS11GP, PLD2, EFNA4, S100A2, HPS6, DHX8, UBAC2, ZNF562, CIMAP2, APRT, CARD14, FAM135A, PPP2R2A, EIF4A3, NUP37, RALA, RNF225,
AP2S1, FAF2, DAPP1, SNRPB, PITX1, TMX1, DHRS1, PHACTR4, KCNK6, MAB21L3, ECM1, TUT7, MTAP, PBDC1, NECTIN1, SF3B6, MTPN, EPHX3, TP53I3, CRNN, MAPK13, LYPD2, THOC3, SLK, CTTNBP2NL
